# PMC4065264-supp G3.113.009936 TableS5.xls-Up-regulated Genes MIM-Ensemble Human ID

Organism: Homo sapiens
Source: Enrichr library Rummagene signatures
Set type: gene sets mined from supplementary tables of open-access papers
Resource: https://rummagene.com/

Labelled up (1690):
A2M, ABCA1, ABCA13, ABCA3, ABCA6, ABCA7, ABHD13, ABI1, ABT1, ABTB1, ABTB2, ABTB3, ACOD1, ACSL4, ACSL5, ACTA2, ACTB, ACVR1B, ACVR2B, ACVRL1, ADAM17, ADAM19, ADAM8, ADAMDEC1, ADAMTS8,
ADAP1, ADAR, ADCY4, ADCY6, ADCY7, ADGRE1, ADGRE2, ADGRE5, ADGRG3, ADNP2, ADORA2A, ADORA2B, AEBP2, AFF1, AFF4, AGAP2, AGER, AGMAT, AGO2, AGTRAP, AIF1, AKAP13, AKAP7, AKIRIN2, AKNA,
ALAS1, ALCAM, ALKBH1, ALOX5AP, ALPK1, ALPL, AMMECR1, AMPD2, AMPD3, ANKFY1, ANKRD12, ANKRD22, ANKRD28, ANKRD33B, ANTXR2, ANXA3, AOAH, AP5B1, AP5Z1, APOBR, APRT, ARAP3, ARB2A, ARC, ARF6,
ARGLU1, ARHGAP15, ARHGAP27, ARHGAP31, ARHGAP35, ARHGAP4, ARHGAP45, ARHGAP9, ARHGEF1, ARHGEF11, ARHGEF2, ARHGEF6, ARID3A, ARID3B, ARID4A, ARID4B, ARID5A, ARID5B, ARL4A, ARL4C, ARL5B, ARRB2, ARRDC2, ARRDC4, ASH1L,
ASRGL1, ASS1, ASXL1, ATAD1, ATAD2B, ATF3, ATF4, ATG16L1, ATG16L2, ATP10B, ATP11A, ATP11B, ATP13A2, ATP1A1, ATP2A3, ATP7A, ATP8B4, ATXN1, ATXN7, ATXN7L3, AVIL, AXDND1, B3GNT3, B4GALT4, B4GALT5,
B4GALT6, BACH1, BACH2, BAG2, BATF, BATF2, BATF3, BAZ1A, BAZ2A, BCAR1, BCAR3, BCL2A1, BCL2L11, BCL2L12, BCL2L15, BCL3, BCL6, BCOR, BCR, BEST1, BHLHE40, BID, BIN2, BIRC2, BIRC3,
BRAF, BRD1, BRF2, BRWD3, BST1, BTAF1, BTBD19, BTG1, BTG2, BTG3, C1RL, C3, C3AR1, C5AR1, C5AR2, CA4, CA5B, CA9, CABYR, CACHD1, CACTIN, CALCOCO2, CALM1, CAMK1D, CAPN2,
CARS1, CASP7, CASS4, CBARP, CBLIF, CBLN3, CBX7, CC2D2A, CCDC136, CCDC146, CCDC186, CCDC69, CCDC82, CCDC88B, CCL20, CCL8, CCM2L, CCND2, CCNJL, CCNL1, CCNL2, CCNT1, CCNT2, CCR2, CCR3,
CCR5, CCR6, CCRL2, CCSER1, CD101, CD14, CD163, CD244, CD274, CD300A, CD300LB, CD37, CD38, CD40, CD44, CD47, CD48, CD5, CD53, CD55, CD69, CD72, CD74, CD80, CD81,
CD82, CD83, CDA, CDADC1, CDC42EP4, CDC6, CDHR5, CDK17, CDKN1A, CDKN1B, CDKN2AIP, CDKN2D, CDR2, CDS2, CELSR2, CEP192, CEP350, CEP83, CFAP45, CFAP54, CFAP69, CFLAR, CHD1, CHD2, CHD9,
CHERP, CHI3L1, CHIC2, CHRNA10, CHST11, CHST15, CHSY1, CIITA, CLASRP, CLCN7, CLEC10A, CLEC1A, CLEC4E, CLEC4F, CLEC5A, CLIC4, CLIC5, CLIP1, CLK1, CLK3, CLK4, CMIP, CMPK2, CMTR1, CMYA5,
CNN2, CNOT11, CNOT6L, CNOT7, CNP, CNPPD1, COP1, COPZ1, COQ10B, CORO2A, CORO6, COTL1, CPB2, CPD, CPNE2, CPSF7, CREB1, CREBBP, CREBL2, CREBRF, CREM, CRISPLD2, CRKL, CRLF2, CRLF3,
CSF1, CSF2RA, CSF2RB, CSF3, CSF3R, CSGALNACT2, CSNK1G2, CSRNP1, CSRNP2, CTDSP1, CTDSP2, CUL4A, CXCL13, CXCR4, CYBB, CYLD, CYP24A1, CYP27B1, CYP2S1, CYP2W1, CYP51A1, CYRIA, CYRIB, CYTH1, CYTH4,
DAAM2, DAGLB, DAPP1, DAXX, DAZAP2, DCAF11, DCAF12, DCBLD1, DCSTAMP, DCUN1D3, DDI2, DDIT3, DDIT4, DDX17, DDX39A, DDX39B, DDX3X, DDX5, DEDD2, DENND10, DENND10P1, DENND11, DENND3, DENND5A, DEPDC5,
DGAT2, DGKD, DHRS3, DHX58, DHX8, DIP2B, DIXDC1, DKC1, DKK4, DLL1, DMXL2, DNAH17, DNAJB12, DNAJC1, DNASE1L1, DNHD1, DNM2, DOCK4, DOCK9, DOK3, DOP1B, DRAM1, DRAXIN, DTX2, DTX3L,
DUSP1, DUSP11, DUSP16, DUSP2, DUSP5, DUSP6, DVL2, DXO, DYNLT4, DYSF, E2F2, ECE1, EDEM1, EDN1, EEIG1, EFHD2, EFNB1, EGR1, EGR2, EGR3, EHBP1L1, EHD1, EHD4, EIF1, EIF2AK2,
EIF4E3, ELAPOR1, ELF1, ELF4, ELK3, ELK4, ELL, ELMO2, ELN, ELOVL5, EMB, EMILIN2, EMP1, EMP3, ENKUR, ENPP2, ENTPD1, EOGT, EP300, EPB41L2, EPC1, EPG5, EPSTI1, ERBIN, EREG,
ERF, ERO1B, ESYT2, ETS2, ETV3, ETV6, EVA1C, EVI2B, EZH1, EZH2, F13A1, F3, F5, FAM107B, FAM110A, FAM111A, FAM13B, FAM167B, FAM229A, FAM241A, FAM3B, FAM43A, FAM8A1, FAP, FAS,
FBRS, FBXL3, FBXL5, FBXO38, FBXO40, FCER1G, FCER2, FCMR, FCN1, FCN2, FCRL3, FCRL5, FDFT1, FDPS, FEM1C, FFAR2, FGD2, FGD3, FGFR1OP2, FGL2, FGR, FHIP1B, FHOD1, FITM1, FLCN,
FLOT2, FLT1, FLT4, FLVCR1, FMNL1, FMNL3, FMR1, FNBP1, FNBP4, FNIP1, FNIP2, FOS, FOSB, FOSL2, FOXJ2, FOXRED1, FOXS1, FRAT1, FRAT2, FREM1, FRMD4A, FRMD4B, FRY, FRYL, FSCN1,
FSD2, FTSJ3, FUS, FUT4, FXR2, FXYD5, FYB1, FYN, G0S2, GAB3, GABARAPL1, GABARAPL3, GADD45B, GADD45G, GALC, GALNT11, GANC, GAPT, GARIN4, GBP5, GCH1, GDA, GDI1, GDPD1, GGT5,
GJB2, GK5, GLIPR1, GLYR1, GMEB1, GMEB2, GNAL, GNAT2, GNG4, GOLGA7, GPAT3, GPAT4, GPBAR1, GPBP1, GPCPD1, GPR132, GPR141, GPR146, GPR171, GPR31, GPR4, GPR65, GPR84, GPR87, GPX3,
GRAMD1A, GRAMD1C, GRAMD4, GRB2, GRIPAP1, GRK2, GRK6, GRTP1, GSAP, GSDME, GSE1, GSN, GTF2B, GTF2H1, GTPBP1, GTPBP4, GUCD1, GZF1, H1-2, H2AC4, H2AC8, H2AJ, HAS1, HBEGF, HCK,
HCLS1, HDAC11, HDAC4, HEATR5B, HECA, HECW2, HEG1, HELZ, HERC1, HERC6, HERPUD1, HES1, HEXIM1, HHEX, HIC1, HIF1A, HIP1, HIP1R, HIRA, HIVEP1, HIVEP2, HIVEP3, HK2, HK3, HLA-DMA,
HLA-DOA, HLA-DQB1, HLA-DQB2, HLA-DRA, HLX, HM13, HMGCR, HMGCS1, HOPX, HPSE, HRH2, HS6ST1, HSD11B1, HSD17B1, HSH2D, HSPA5, HTR7, HYAL1, HYAL2, ICAM1, ICAM2, ICAM4, ICAM5, ICOSLG, ID1,
IDO1, IER2, IER3, IER5, IER5L, IFI27, IFI27L1, IFI27L2, IFI35, IFI44, IFI44L, IFIH1, IFIT1, IFIT1B, IFIT2, IFIT3, IFNAR1, IFNAR2, IFNGR2, IFRD1, IGFBP6, IGFLR1, IGSF6, IGSF8, IK,
IKBKB, IKZF5, IL10, IL10RA, IL12A, IL12B, IL13RA1, IL15, IL15RA, IL16, IL17C, IL17RC, IL18, IL18R1, IL18RAP, IL1A, IL1B, IL1R1, IL1R2, IL1RAP, IL1RN, IL22RA2, IL23A, IL27, IL2RA,
IL2RB, IL2RG, IL4R, IL6, IL6R, IL7R, ILRUN, INHBA, INKA1, INO80, INPP1, INPP4A, INPP5D, INPP5K, INSIG1, IPMK, IQSEC1, IRAK1, IRAK2, IRAK3, IRF1, IRF2, IRF2BPL, IRF7, IRF9,
IRS2, ISG15, ISG20, ISG20L2, ISYNA1, ITFG2, ITGA2B, ITGA5, ITGA9, ITGAD, ITGAL, ITGAV, ITGB7, ITM2C, ITPKB, ITPR2, ITPRID2, ITPRIPL2, JAK1, JAK2, JAK3, JAML, JARID2, JMJD1C, JOSD1,
JUN, JUNB, KAT2B, KAT6A, KAT8, KCND1, KCNJ2, KCNK9, KCNS1, KCNT1, KCTD12, KDM4A, KDM5A, KDM5C, KDM6B, KDM7A, KDM8, KHNYN, KIAA1191, KIF11, KIFC3, KLF10, KLF16, KLF4, KLF5,
KLF6, KLF7, KLHDC4, KLHL22, KLHL8, KLRG2, KMO, KMT2C, KMT2E, KMT5B, KMT5C, KPNA1, KSR1, KTN1, KYNU, LAMB3, LAMP1, LAP3, LAT2, LCP2, LDLR, LENG8, LFNG, LGR6, LIF,
LIG4, LIMD2, LIMK2, LIPE, LIPM, LITAF, LLGL1, LMNB1, LNPEP, LONRF3, LPAR3, LPCAT2, LPIN2, LRCH1, LRCH4, LRFN1, LRP10, LRP4, LRRC63, LRRFIP1, LRRK2, LSMEM1, LSP1, LTB, LTB4R,
LTBR, LTF, LY86, LYN, LYSMD1, LYST, MAD2L2, MAEA, MAFB, MAFF, MAFG, MAFK, MALT1, MAML2, MAML3, MAN2A2, MANF, MAOA, MAP1B, MAP2K3, MAP3K2, MAP3K5, MAP3K8, MAP4K1, MAP4K4,
MAPK6, MAPKAPK2, MAPKAPK3, MARCHF1, MARCHF3, MARCHF6, MARCHF7, MARCKSL1, MARK2, MARK3, MAX, MB21D2, MBOAT1, MBOAT7, MBP, MCEMP1, MCTP2, MDM2, MECP2, MED12, MED12L, MED13, MED13L, MED14, MED15,
MED30, MEF2A, MEF2D, MEFV, MEGF9, METRNL, MFNG, MFSD6, MGAM, MID1IP1, MIDN, MIER1, MIER2, MIER3, MIF4GD, MKNK1, MLKL, MLXIP, MMP25, MMRN2, MNT, MOB1A, MOB3A, MOB3C, MOCOS,
MOCS1, MON1B, MORC3, MOV10, MPHOSPH8, MPZL1, MREG, MS4A3, MS4A7, MS4A8, MST1R, MTMR3, MTMR7, MVD, MX1, MX2, MXD1, MXD4, MYBPH, MYCBP2, MYD88, MYLIP, MYRFL, MYSM1, N4BP1,
N4BP3, NAA80, NAB1, NAB2, NABP1, NABP2, NACC2, NAIF1, NAIP, NAPRT, NAPSA, NAV1, NAXD, NCF1, NCF1B, NCF1C, NCF4, NCLN, NCOA5, NCOR2, NDEL1, NDFIP2, NECAP1, NECTIN2, NEK6,
NEMP2, NF1, NFAM1, NFAT5, NFE2, NFE2L3, NFIL3, NFIX, NFKB1, NFKB2, NFKBIA, NFKBIB, NFKBID, NFKBIE, NFKBIZ, NHERF1, NHSL2, NIBAN1, NIBAN3, NIN, NINJ1, NIPBL, NLGN3, NLK, NLRC4,
NLRC5, NLRP12, NLRP3, NMB, NMI, NOD1, NOD2, NOM1, NOS2, NOTCH1, NOTCH3, NPC1, NR1H2, NR4A1, NR4A2, NR4A3, NRDE2, NRROS, NSD3, NSMCE2, NUB1, NUMB, NUP210, NUP98, NUPR1,
NUSAP1, NXF1, NYX, OAF, OAS2, OCSTAMP, OGFR, OLFM4, OLR1, OPTN, ORAI2, OSBPL2, OSCAR, OSCP1, OSGEP, OSM, OTOA, OTUD4, OTULINL, P2RY1, P2RY12, P2RY13, P2RY14, P2RY2, P2RY6,
PADI4, PAM, PAN3, PANX1, PAQR8, PARD3, PARM1, PARP10, PARP11, PARP12, PARP14, PARP3, PARP9, PBX2, PBXIP1, PCF11, PCGF5, PCIF1, PCYT1A, PDCD1, PDCL, PDE2A, PDE4B, PDE7A, PDLIM7,
PDP1, PDP2, PDXK, PELI1, PELP1, PFKFB4, PGS1, PHACTR2, PHC2, PHF1, PHF12, PHLDB1, PIAS1, PIAS2, PIAS3, PIH1D1, PIK3AP1, PIK3CG, PIK3R4, PIK3R5, PIM1, PIM3, PISD, PKD2L2, PKNOX1,
PLA2G5, PLAC8, PLAGL2, PLAU, PLAUR, PLB1, PLBD1, PLCG2, PLEC, PLEK, PLEKHA4, PLEKHF2, PLEKHG3, PLEKHG6, PLK3, PLLP, PLXNA1, PLXNA2, PLXNA4, PM20D2, PML, PNKD, PNKP, PNPT1, PNRC1,
POLB, POLR1F, POLR2A, POR, POU2F2, PPA1, PPARD, PPIF, PPM1D, PPM1M, PPP1R10, PPP1R15A, PPP1R15B, PPP1R16B, PPP1R3B, PPP2R5A, PPP4C, PPRC1, PPTC7, PQBP1, PRAF2, PRAM1, PRDM1, PRDM2, PREX1,
PRICKLE3, PRKAA1, PRKAB1, PRKCB, PRKCD, PRKCE, PRKCQ, PRNP, PRODH, PRR14L, PRR5, PRR5L, PRRC2C, PRSS36, PSEN1, PSMB8, PSMB9, PSMC3IP, PSPC1, PSTPIP1, PSTPIP2, PTAFR, PTGER2, PTGS2, PTK2B,
PTMS, PTPN1, PTPN2, PTPN22, PTPN6, PTPN9, PTPRC, PTPRE, PTPRG, PTPRJ, PTX3, PWP2, PXK, PXN, QKI, QRICH2, R3HCC1L, R3HDM4, RAB11FIP1, RAB20, RAB31, RAB37, RAB3D, RAB3GAP1, RAB8A,
RAB8B, RAC1, RAC2, RAF1, RALGDS, RAMP2, RAP1GAP, RAP1GAP2, RAPGEF1, RAPGEF6, RARA, RARG, RASA2, RASA3, RASGEF1B, RASGRP2, RASGRP4, RASSF1, RASSF2, RBBP6, RBCK1, RBKS, RBM18, RBM27, RBM43,
RBPJ, RC3H2, RCL1, REC8, REL, RELA, RELB, RELT, REM2, RESF1, RETN, RETREG3, REXO1, RFFL, RFLNB, RFX1, RFX5, RGCC, RGS10, RGS14, RGS16, RGS2, RHBDD1, RHBDD2, RHBDF2,
RHOG, RHOH, RIC1, RICTOR, RIGI, RILPL2, RIN2, RIOK3, RIPK1, RIPK2, RIPK3, RIPOR2, RIPOR3, RLF, RMC1, RNASE10, RND1, RNF114, RNF122, RNF13, RNF144B, RNF149, RNF166, RNF19A, RNF19B,
RNF213, RNF24, RNF41, RNGTT, RPS9, RRAD, RRP1, RRP8, RSAD2, RSPRY1, RUBCNL, RUFY4, RUNX3, RUSC1, RXFP4, RXRA, RYBP, RYR1, S100A8, S100A9, S100B, S1PR1, S1PR4, SAFB2, SAG,
SAMD4B, SAMSN1, SARS1, SAT1, SBNO2, SCARF1, SCIMP, SCLY, SCN4B, SCUBE3, SDC3, SDC4, SDCBP, SDE2, SDSL, SEC24B, SELL, SELP, SELPLG, SEMA4A, SEMA4B, SEMA4D, SEMA7A, SENP2, SENP3,
SENP7, SEPTIN5, SERPIND1, SERPINE1, SERPING1, SERTAD1, SESN2, SETD5, SETX, SEZ6, SF3B1, SFMBT1, SFN, SH2B2, SH2B3, SH2D1B, SH2D3C, SH2D7, SH3BGRL, SH3BP2, SH3PXD2B, SH3TC1, SHE, SHFL, SHISA5,
SHROOM4, SIDT2, SIGLEC1, SIGLEC24P, SIGLECL1, SIK1, SIK3, SIPA1, SIPA1L1, SIRT1, SKAP2, SKI, SKIL, SLA, SLAMF1, SLAMF8, SLC10A1, SLC13A3, SLC13A5, SLC16A12, SLC16A3, SLC16A6, SLC16A7, SLC1A2, SLC1A5,
SLC20A1, SLC22A1, SLC22A13, SLC22A14, SLC22A3, SLC24A3, SLC25A16, SLC25A19, SLC25A25, SLC25A37, SLC26A11, SLC26A6, SLC28A3, SLC2A1, SLC2A6, SLC2A9, SLC35E1, SLC35E4, SLC37A1, SLC38A2, SLC39A13, SLC39A8, SLC44A2, SLC44A3, SLC45A4,
SLC46A2, SLC46A3, SLC4A7, SLC66A2, SLC6A2, SLC6A9, SLC71A1, SLC7A1, SLC7A5, SLC8A1, SLC8B1, SLCO3A1, SLCO4A1, SLCO4C1, SLIT3, SMAD7, SMCR8, SMG9, SMIM3, SMPDL3A, SMPDL3B, SMURF1, SNAI1, SNAP29, SNAPC1,
SNN, SNRK, SNX10, SNX18, SNX20, SOBP, SOCS1, SOCS3, SOX15, SP110, SP2, SP3, SPATA13, SPATA6, SPHK1, SPI1, SPRED2, SPRY1, SPRYD3, SPSB2, SPTLC2, SPTSSA, SQLE, SRC, SREBF2,
SRF, SRGN, SRI, SRPRA, SRRD, SRRM2, SRSF5, SSH2, ST3GAL3, ST6GALNAC4, ST6GALNAC6, STARD3, STARD8, STARD9, STAT1, STAT2, STAT3, STAT4, STAT5A, STAT5B, STAT6, STAU1, STEAP2, STEAP3, STEAP4,
STK10, STK17B, STK3, STK38L, STK4, STK40, STOM, STOML1, STOML3, STRA6, STRA8, STRIP1, STX11, STX1B, STX6, SUPT4H1, SUPT6H, SUSD2, SUSD3, SUSD6, SWT1, SYAP1, SYMPK, SYNE1, SYNE2,
SYNE3, SYNGR2, SYTL3, TAB2, TACC3, TAF2, TAF4B, TAF5L, TAGAP, TAGLN2, TAL1, TAMALIN, TANK, TAP1, TAPBP, TAPBPL, TAPT1, TARM1, TARS1, TASL, TASOR2, TATDN2, TBC1D14, TBC1D2B, TBC1D8,
TBC1D9, TBXAS1, TCF7L2, TCIRG1, TDRD7, TEC, TEKTIP1, TENT2, TENT5A, TESC, TESK1, TET2, TET3, TEX2, TFB1M, TFPI2, TG, TGFBI, TGIF1, TGM2, TGM3, THBD, THEMIS2, THOC2, TIAM1,
TIAM2, TIFA, TIMD4, TIMP1, TIPARP, TIRAP, TLE1, TLE3, TLNRD1, TLR2, TLR4, TM6SF1, TMBIM1, TMC6, TMCO6, TMEM119, TMEM129, TMEM140, TMEM150B, TMEM156, TMEM158, TMEM164, TMEM198, TMEM229B, TMEM268,
TMEM88, TMPRSS2, TNF, TNFAIP2, TNFAIP3, TNFAIP6, TNFRSF18, TNFRSF1A, TNFRSF1B, TNFRSF8, TNFSF10, TNFSF14, TNFSF8, TNFSF9, TNIK, TNIP1, TNIP2, TNIP3, TNS2, TNS3, TOP1, TP53I11, TP53INP2, TP53RK, TPM4,
TPPP3, TRAF1, TRAF2, TRAF3, TRANK1, TREM1, TREML2, TREX1, TRIB1, TRIM21, TRIM25, TRIM35, TRIM38, TRIM56, TRIM8, TRIR, TRPM5, TSC22D3, TSFM, TSPAN14, TSPAN2, TSPAN31, TSPAN32, TSPO, TSR1,
TSSC4, TTC39C, TTR, TTYH2, TUBA4A, TUFT1, TUT7, TXNDC16, TYK2, U2AF1L4, UAP1, UBA7, UBALD2, UBAP1, UBE2B, UBE2J2, UBE2L6, UBN1, UBR1, UBR4, UBTD1, UGCG, UGGT1, UPB1, UPK3B,
UPP1, UQCC4, USP15, USP24, USP25, USP34, USP35, USP36, USP42, USPL1, VASP, VAT1L, VAV1, VCAN, VCPIP1, VDR, VEGFA, VEGFC, VGF, VMP1, VPS37A, VSIR, VWA3B, WARS1, WAS,
WASHC4, WDR33, WDR37, WDR4, WDR45, WDR55, WDR7, WDR77, WHR1, WLS, WSB1, WTAP, WWC2, XAF1, XCR1, XDH, XKR8, XPO6, XRN1, XRN2, ZBED6, ZBP1, ZBTB12, ZBTB17, ZBTB21,
ZBTB44, ZBTB49, ZC3H12A, ZC3H12C, ZC3H13, ZDHHC18, ZDHHC2, ZDHHC5, ZEB2, ZFAND2A, ZFAND3, ZFAT, ZFC3H1, ZFP36, ZFYVE28, ZMIZ1, ZMIZ2, ZNF143, ZNF236, ZNF263, ZNF276, ZNF292, ZNF296, ZNF335, ZNF408,
ZNF473, ZNF503, ZNF507, ZNF598, ZNF628, ZNF655, ZNF668, ZNF703, ZNF839, ZNFX1, ZSWIM4, ZSWIM6, ZSWIM7, ZYX, ZZEF1

Study: PMC4065264
